# P-type ion transporter activity

Organism: Candida tropicalis MYA-3404
Source: Gene Ontology annotations
Aspect: molecular function
Evidence codes: IEA electronic annotation

Enables the transfer of a solute or solutes from one side of a membrane to the other according to the reaction: ATP + H2O = ADP + phosphate, to directly drive the transport of ions across a membrane. The reaction is characterized by the transient formation of a high-energy aspartyl-phosphoryl-enzyme intermediate.

Genes annotated directly: enables, IEA (15):
- ENA2 (Na(+)-exporting P-type ATPase)
- CTRG_00456 (uncharacterized protein)
- CTRG_01910 (uncharacterized protein)
- CTRG_04991 (sodium transport ATPase 2)
- CTRG_05626 (aminophospholipid-translocating P4-type ATPase)
- CTRG_01398 (putative acid anhydride hydrolase)
- CRP1 (Crp1p)
- PMC1 (calcium-transporting ATPase)
- PMA1 (H(+)-exporting P2-type ATPase)
- CTRG_05269 (aminophospholipid-translocating P4-type ATPase)
- CTRG_04696 (putative aminophospholipid-translocating P4-type ATPase)
- CTRG_04987 (uncharacterized protein)
- CCC2 (Cu(2+)-transporting P-type ATPase)
- CTRG_00430 (aminophospholipid-translocating P4-type ATPase)
- PMR1 (Ca(2+)/Mn(2+)-transporting P-type ATPase)

Further genes annotated to more specific terms (1):
ATP2

Identifier: GO:0015662
Synonyms: ATPase activity, coupled to transmembrane movement of ions, phosphorylative mechanism; P-type ATPase activity
Parent terms: is a P-type transmembrane transporter activity
Child terms with annotated genes: P-type calcium transporter activity (1); P-type proton-exporting transporter activity (2); P-type monovalent copper transporter activity (1)
